# PMC2766922__F2

Organism: Homo sapiens
Source: Harmonizome dataset PFOCR Pathway Figure Associations 2024
Set type: pathway
Association: protein-pathway associations extracted from figures in published literature
Measurement: association by literature curation

Signaling pathways downstream of HVEM, LIGHT, and their binding partners are shown (Pathway Figure Optical Character Recognition, )

Genes (7):
- BCR (BCR activator of RhoGEF and GTPase)
- BTLA (B and T lymphocyte associated)
- CD160 (CD160 molecule)
- GRB2 (growth factor receptor bound protein 2)
- NEB (nebulin)
- TRAF2 (TNF receptor associated factor 2)
- TRAF3 (TNF receptor associated factor 3)

Study: PMC2766922
Link: https://pfocr.wikipathways.org/figures/PMC2766922__F2.html
